Organism: Homo sapiens
Source: DGIdb

Targets (5):
- PLK1 (polo like kinase 1): inhibitor; ChEMBL, DTC, GuideToPharmacology, MyCancerGenome, TALC
- BRAF (B-Raf proto-oncogene, serine/threonine kinase): JAX-CKB
- PLK3 (polo like kinase 3): inhibitor; GuideToPharmacology
- PLK2 (polo like kinase 2): inhibitor; GuideToPharmacology, TTD
- BRD4 (bromodomain containing 4): inhibitor; GuideToPharmacology

Compound: BI-2536
